GO term: negative regulation of mitotic recombination
Species: Gallus gallus
Database: Gene Ontology annotations
Description: Any process that inhibits or decreases the rate of DNA recombination during mitosis.
Identifier: GO:0045950
Synonyms: down regulation of mitotic recombination; down-regulation of mitotic recombination; downregulation of mitotic recombination
Parent terms: is a regulation of mitotic recombination; is a negative regulation of DNA recombination
Regulates: negatively regulates mitotic recombination
Child terms with annotated genes: negative regulation of telomere maintenance via recombination (1)
Aspect: biological process
Evidence codes: IEA electronic annotation

Genes annotated directly (1):
- A0A8V1A9M9: involved in, IEA

Further genes annotated to more specific terms (1):
- TERF2 (telomeric repeat binding factor 2)
